Experiment (factor, cell type, genome): REST U87MG HG19
Species: Homo sapiens
Database: ChEA3, ENCODE ChIP-seq library
Content: genes bound by the factor in one ENCODE ChIP-seq experiment

Putative targets (434):
DNMT3A, AGPAT5, GABBR2, SCAMP5, GDAP1L1, ABHD2, DPYSL2, OLFM3, VWC2L, KCNH6, LRIT2, IPO13, GPR6, B9D1, PRMT8, DISP3, PTPRT, FGD2, LHFPL5, RNF213, PPM1N, BPIFA4P, ADCYAP1, MIR1257, CABP1,
CLVS1, GLRA1, GPR78, AGAP2-AS1, TMEM198, DPH2, CASKIN2, SYT5, RGS17, TLCD3B, NPPB, RAB3C, DDX25, FMN2, HRH3, NTPCR, TMEM179, CDH2, PANX3, GPRC5A, SCRT2, ECSIT, PAQR4, HPCA, CA10,
UNC80, MARCHF4, COL5A3, UNC13A, ATP6V1B2, NIM1K, CKMT1B, GRM5, TIGD1, SEPHS1, INSM2, NRXN1, NEFH, GRIA2, NMS, CLEC10A, KCNH4, L1CAM, NMNAT2, DIRAS1, MAD2L1, NEUROD4, ZNF579, SAP30, ANKHD1-EIF4EBP3,
MANEAL, POU4F2, SYT4, ABCB6, MIR132, PCSK1, OR1E1, TRPC7, SCN3B, SKOR1, CRYBA2, PTPRN, FGF18, SYP, LHFPL4, NPDC1, PCSK2, TMEM196, MATCAP1, ACSL6, RNF13, GPS2, PCLO, NSG2, CASD1,
NAT9, STMN3, AMER3, CPLX3, ZSWIM5, TRMT5, SCAP, SRRM3, BICDL1, H2BC5, MIR124-2, LINC00485, DNER, PODXL2, TBC1D30, ASPHD1, NR6A1, OR1E2, SYNDIG1L, MIR212, MEFV, SARM1, NEFM, SPIRE2, CRTC1,
TMEM229A, BSN-DT, TUBB2A, ANKS3, PTPRR, REST, RTN2, TRMT61A, SNAP25, ST8SIA3, VIP, GJA10, GUCY1A2, CELSR3, KCNH8, GABRD, UCN, ANKRD37, ANKRD13B, CNTN2, KCNS2, RAB39A, OSTM1, XKR7, MIR1253,
GDAP1, NPPA, BBC3, SERPINA10, NCDN, MPHOSPH10, GNG4, SYT14, NYAP2, GSX1, CPNE9, GRM2, CKMT1A, GLRA2, CACNG2, HES3, PPM1E, CACNG3, CNTNAP2, KMT2A, LIN28A, CHGA, BSX, FBLL1, ZG16B,
MGAT5B, SLC35F1, CMAS, CTXN2, SLC25A13, KCNC2, CHGB, HAUS7, ELAVL3, RIMS2, VSX1, MAPK11, SLC38A6, EIF4E2, PSD, RTN4R, SMPD3, SLC8A2, PUS3, GABARAPL2, PARD6A, ADO, XKR4, NPAS4, FAM226A,
ATP6V0A1, KCNB1, CAMKV, CPLX1, PMAIP1, PDE6D, DBX1, CTNNA2, DIABLO, CARTPT, RAB37, ANXA5, ONECUT2, KCNK12, GJD2, SLC39A3, TMTC1, POU4F3, ZSCAN29, SST, PLEKHH3, NXPH1, EFCAB7, CELF6, GRIN3A,
RGL4, MIR7-3HG, NAT8B, CYP4F30P, TIGD3, LHX3, GOLGA7B, FBXL16, TMEM181, SVOP, CNRIP1, TMEM121B, PHYHIPL, GRIN1, LRP11, HES1, PAXBP1-AS1, SCGN, GRM4, GABRA1, SLC35F4, BDNF, CDK5R1, OR1I1, MARCHF11,
RASSF5, CENPB, CREG2, MIR124-3, PNMA2, PRUNE2, CDK5R2, PIGH, KRT86, CRIP2, MIR4523, VSTM2L, SYT6, CALB1, NALF2, RXFP3, MCEE, MAPK8IP2, SYNJ1, SLC6A5, EPHA10, DRD3, CNTNAP5, KCNK3, GPR158,
NENF, WDR17, SLITRK1, SF1, TGM5, CNGA3, FBXL15, TAOK1, HCN3, ANKHD1, GRM1, CEMIP, ANKRD34C, ACTL6B, DGCR5, MYO1A, TUBGCP4, CRH, PCDH8, RNF19B, CRMP1, SEC14L5, TUT1, GABRG2, ANK1,
BRINP1, H1-4, SCN2A, SYN1, HHATL, GALNT9, MAPK7, HDAC3, CELF3, CACNA1B, DRD2, MIR7-3, TAOK3, CHRNB2, CYB5R4, GALNT13, TMED2, NTSR2, ABTB3, IQSEC3, ROBO3, SCHIP1, TNR, YIF1A, PHF14,
NOL3, SGMS1, RELL2, SLC38A12, DPP10, PLBD2, ENOX1, TRIM9, SCG3, LAMP5, FAM78B, TKT, FSTL4, TTLL11, KCNH7, SRRM4, CHAT, PTPRN2, STMN2, SEZ6L2, CHCHD4, FAM24A, KRT33A, DDX1, SLC35G2,
HMGN2, VGF, DDX39B, KIAA0319L, TMEM145, RGS7, ZNF197, BSN, FGF12, BEX1, SCG2, RESP18, TPH2, GHSR, MMP24, PEX5L, HS3ST2, CHPF, STXBP5L, FAM226B, RBM45, ALK, ASIC1, DUT, MIR1224,
NALF1, ZSWIM8, SEZ6, GPRIN1, CHKA, CPNE4, TRIM67, SLC26A4, RIMKLA, PLA2G4C, PENK, HTR1A, SNTG1, SLC17A6, HTR5A, KCNJ6, HCN2, PPFIA3, DISP2, LRRC24, KCNC1, DAPK3, PRG3, TMEM151A, CPLX2,
PPM1L, HBA2, NRSN1, TMEM151B, TTC9B, FSTL5, KCNMA1, LOX, INA, BARHL1, EXOSC3, SLC7A14, TMEM43, TSEN54, SEC11C, AP3B2, OPRM1, QSOX2, PRLHR, VTRNA1-1, RPH3A, CAMK2N2, FERD3L, ITGB3BP, RUNDC3A,
OGDHL, SCRT1, CARMIL3, ACD, MAPK8IP1, CADPS, GLRA3, CELF4, SEZ6L
